Organism: Homo sapiens
Source: Human Phenotype Ontology gene annotations

Genes with this phenotype in their diseases (60):
- CLTRN (collectrin, amino acid transport regulator): Hartnup disease (ORPHA:2116, occasional)
- AKT1 (AKT serine/threonine kinase 1): Proteus syndrome (ORPHA:744, very frequent)
- HGD (homogentisate 1,2-dioxygenase): Alkaptonuria (ORPHA:56, very frequent)
- FANCD2 (FA complementation group D2): Fanconi anemia (ORPHA:84, very frequent)
- TUBB (tubulin beta class I): Multiple benign circumferential skin creases on limbs (ORPHA:2505, frequent)
- ERCC4 (ERCC excision repair 4, endonuclease catalytic subunit): Fanconi anemia (ORPHA:84, very frequent)
- HRAS (HRas proto-oncogene, GTPase): Linear nevus sebaceus syndrome (ORPHA:2612, frequent)
- XRCC2 (X-ray repair cross complementing 2): Fanconi anemia (ORPHA:84, very frequent)
- PTEN (phosphatase and tensin homolog): Bannayan-Riley-Ruvalcaba syndrome (ORPHA:109, very frequent); Proteus-like syndrome (ORPHA:2969, very frequent)
- CTLA4 (cytotoxic T-lymphocyte associated protein 4): Sézary syndrome (ORPHA:3162, occasional); Classic mycosis fungoides (ORPHA:2584, frequent)
- SDHA (succinate dehydrogenase complex flavoprotein subunit A): Gastrointestinal stromal tumor (ORPHA:44890, occasional)
- CASR (calcium sensing receptor): Autosomal dominant hypocalcemia (ORPHA:428, occasional)
- SALL4 (spalt like transcription factor 4): Duane retraction syndrome (ORPHA:233, occasional)
- PALB2 (partner and localizer of BRCA2): Fanconi anemia (ORPHA:84, very frequent)
- FAAP100 (FA core complex associated protein 100): Fanconi anemia (ORPHA:84, very frequent)
- MAFB (MAF bZIP transcription factor B): Duane retraction syndrome (ORPHA:233, occasional)
- FANCG (FA complementation group G): Fanconi anemia (ORPHA:84, very frequent)
- CARD14 (caspase recruitment domain family member 14): Pityriasis rubra pilaris (ORPHA:2897, very frequent)
- FANCI (FA complementation group I): Fanconi anemia (ORPHA:84, very frequent)
- CD28 (CD28 molecule): Sézary syndrome (ORPHA:3162, occasional); Classic mycosis fungoides (ORPHA:2584, frequent)
- FANCC (FA complementation group C): Fanconi anemia (ORPHA:84, very frequent)
- SPINK5 (serine peptidase inhibitor Kazal type 5): Netherton syndrome (ORPHA:634, very frequent)
- RAD51 (RAD51 recombinase): Fanconi anemia (ORPHA:84, very frequent)
- FANCE (FA complementation group E): Fanconi anemia (ORPHA:84, very frequent)
- FANCF (FA complementation group F): Fanconi anemia (ORPHA:84, very frequent)
- LBR (lamin B receptor): Reynolds syndrome (ORPHA:779, frequent)
- GNA11 (G protein subunit alpha 11): Autosomal dominant hypocalcemia (ORPHA:428, occasional)
- SDHC (succinate dehydrogenase complex subunit C): Gastrointestinal stromal tumor (ORPHA:44890, occasional)
- KIT (KIT proto-oncogene, receptor tyrosine kinase): Gastrointestinal stromal tumor (ORPHA:44890, occasional)
- GJB4 (gap junction protein beta 4): Erythrokeratodermia variabilis (ORPHA:317, frequent)
- PDGFRB (platelet derived growth factor receptor beta): Infantile myofibromatosis (ORPHA:2591, occasional)
- UBE2T (ubiquitin conjugating enzyme E2 T): Fanconi anemia (ORPHA:84, very frequent)
- SDHB (succinate dehydrogenase complex iron sulfur subunit B): Gastrointestinal stromal tumor (ORPHA:44890, occasional)
- SLC6A19 (solute carrier family 6 member 19): Hartnup disease (ORPHA:2116, occasional)
- MAPRE2 (microtubule associated protein RP/EB family member 2): Multiple benign circumferential skin creases on limbs (ORPHA:2505, frequent)
- NRAS (NRAS proto-oncogene, GTPase): Linear nevus sebaceus syndrome (ORPHA:2612, frequent)
- CHN1 (chimerin 1): Duane retraction syndrome (ORPHA:233, occasional)
- BRCA1 (BRCA1 DNA repair associated): Fanconi anemia (ORPHA:84, very frequent)
- BRIP1 (BRCA1 interacting DNA helicase 1): Fanconi anemia (ORPHA:84, very frequent)
- DNASE1L3 (deoxyribonuclease 1L3): Hypocomplementemic urticarial vasculitis (ORPHA:36412, frequent)
- COL3A1 (collagen type III alpha 1 chain): Acrogeria (ORPHA:2500, very frequent)
- BRCA2 (BRCA2 DNA repair associated): Fanconi anemia (ORPHA:84, very frequent)
- RFWD3 (ring finger and WD repeat domain 3): Fanconi anemia (ORPHA:84, very frequent)
- MAD2L2 (mitotic arrest deficient 2 like 2): Fanconi anemia (ORPHA:84, very frequent)
- FANCB (FA complementation group B): Fanconi anemia (ORPHA:84, very frequent)
- RAD51C (RAD51 paralog C): Fanconi anemia (ORPHA:84, very frequent)
- NOTCH3 (notch receptor 3): Infantile myofibromatosis (ORPHA:2591, occasional)
- GJB3 (gap junction protein beta 3): Erythrokeratodermia variabilis (ORPHA:317, frequent)
- SLX4 (SLX4 structure-specific endonuclease subunit): Fanconi anemia (ORPHA:84, very frequent)
- GJA1 (gap junction protein alpha 1): Erythrokeratodermia variabilis (ORPHA:317, frequent)
- FANCM (FA complementation group M): Fanconi anemia (ORPHA:84, very frequent)
- SLF2 (SMC5/6 complex localization factor 2): Atelis syndrome 1 (OMIM:620184, 1/7)
- COL7A1 (collagen type VII alpha 1 chain): Autosomal recessive generalized dystrophic epidermolysis bullosa, intermediate form (ORPHA:89842, frequent)
- GNAQ (G protein subunit alpha q): Familial multiple nevi flammei (ORPHA:624, very frequent)
- KRAS (KRas proto-oncogene, GTPase): Linear nevus sebaceus syndrome (ORPHA:2612, frequent)
- TNFRSF1B (TNF receptor superfamily member 1B): Sézary syndrome (ORPHA:3162, occasional); Classic mycosis fungoides (ORPHA:2584, frequent)
- FANCA (FA complementation group A): Fanconi anemia (ORPHA:84, very frequent)
- PDGFRA (platelet derived growth factor receptor alpha): Gastrointestinal stromal tumor (ORPHA:44890, occasional)
- KDSR (3-ketodihydrosphingosine reductase): Erythrokeratodermia variabilis (ORPHA:317, frequent)
- FANCL (FA complementation group L): Fanconi anemia (ORPHA:84, very frequent)

Further genes annotated to more specific terms (186):
ACP5, PORCN, BUB1B, EP300, SKIC2, NBN, KDM5C, ABCB6, GeneID:105259599, ABCD1, XPA, ARL6IP6, CEP57, CBL, MED12, CAPRIN1, PLEC, GPNMB, CREBBP, SET, MSH6, GNB2, ANAPC1, KDM6B, NDUFB11,
DHX30, WASF1, FERMT1, NF2, BRAF, REV3L, ACD, SMARCAL1, POLA1, DKC1, MTOR, SRD5A3, PARN, MMP2, PRKAR1A, TAF4, LRRC7, MAPK1, SH3PXD2B, NCF2, ZMPSTE24, UBR1, IFNG, BUB3, ATM,
TINF2, FGFR1, TERT, TP63, RAF1, CHD8, WRAP53, ERCC3, YWHAZ, MLH1, SLC9A1, WBP11, IL6, TYMS, TOP3A, MDGA2, TNFRSF1A, HEPACAM, RET, HMGA2, SMARCA2, BPTF, DSTYK, NAV3, CDK4,
PLAG1, COL17A1, IL7, TSC2, PMS2, SEC23A, CDKN2B, SKIC3, TOMM7, GNAS, SMARCAD1, CLCN7, NCF1, IGF2, CDKN1C, PCNT, MAX, ERCC8, PSENEN, TP53, NCF4, MSH2, ERCC5, ERCC1, SHOC2,
STK11, CWC27, NOP10, RBBP8, DOT1L, RERE, SPRED1, TSC1, GLB1, MAP2K1, KITLG, UBAP2L, LZTR1, LYST, CYBC1, KIF1B, PLXND1, CIB1, TERC, CRNKL1, H4C5, ABCC9, IGF1, NF1, ERCC2,
MAN1B1, TP53RK, IDUA, BUB1, POLE, BLM, PIK3CA, TMC6, TWIST2, PDE11A, ST3GAL5, VHL, UBR5, TMC8, GINS3, NPM1, TRIP13, ATP2A2, CYBA, NHP2, KRT14, USB1, DDB2, CACHD1, SASH1,
MPV17, RTEL1, ACTB, FGFR3, CDKN1B, IRF1, KMT2D, CRIPT, STEAP3, LMNA, KDM6A, INSR, RPA1, BANF1, MEN1, SVBP, GTF2H4, DDX11, POGLUT1, NDC1, CYBB, CTC1, TMEM127, ERCC6, RFX7,
XPC, PTPN11, MAP2K2, PHIP, PPP1CB, KRT5, ESCO2, POFUT1, ANKLE2, SOX10, COPB1

Phenotype: Irregular hyperpigmentation
Identifier: HP:0007400
Parent terms: is a Hyperpigmentation of the skin
Child terms with annotated genes: Hypermelanotic macule (208); Forehead hyperpigmentation (1); Spotty hyperpigmentation (9); Progressive reticulate hyperpigmentation (4); Linear hyperpigmentation (2); Hyperpigmented streaks (2); Reticular hyperpigmentation (13); Lip hyperpigmentation (2)
